Organism: Homo sapiens
Source: Probes & Drugs

Targets (6):
- ACHE (acetylcholinesterase (Yt blood group)): biochemical pActivity 4.0
- DHODH (dihydroorotate dehydrogenase (quinone)): cellular pActivity 4.0
- NEU1 (neuraminidase 1): biochemical pActivity 4.41
- PTPN1 (protein tyrosine phosphatase non-receptor type 1): biochemical pActivity 4.0
- SLCO2B1 (solute carrier organic anion transporter family member 2B1): cellular pActivity 4.98
- TNF (tumor necrosis factor): biochemical pActivity 6.7

Compound: APIGETRIN
